# AAK1 (AP2 associated kinase 1)

Organism: Homo sapiens
Source: KEA3, BioGRID 2021 library
Content: binding partners from BioGRID

Interacting proteins (43):
DCAF15 HNRNPL CLTB CLTC ESR1 PPIP5K2 HSPA5 HOOK3 AP2S1 UBE2D2 GTSE1 PLEC ATP13A2 RUNDC3A BICD2 NHLRC2 URGCP GBF1 AP2B1 LUZP1 DVL3 PRNP APP NUP88 INS
CCDC88A CDH1 AP2M1 EYA4 MYC REPS1 BICD1 ANLN AP2A1 VIRMA DYNLT1 WNK1 NTRK1 XPO1 SEC24B QSER1 RALBP1 GAK
